# cell-cell adhesion mediated by cadherin

Organism: Danio rerio
Source: Gene Ontology annotations
Aspect: biological process
Evidence codes: IBA biological aspect of ancestor; ISS sequence or structural similarity

The attachment of one cell to another cell via a cadherin, transmembrane proteins having repeating extracellular calcium ion binding domains.

Genes annotated directly (1):
- cdh2 (cadherin 2, type 1, N-cadherin (neuronal)): involved in, ISS; IBA

Genes annotated directly: involved in, IBA (24):
celsr1a, fat1b, cdh8, celsr3, cdh24a, fat3b, cdh7a, afdnb, cdhr5a, cdh26.1, celsr1b, dchs1a, cdh24b, fat1a, cdh5, cdh12a, cdh28, fat3a, cdh12b, cdh1, fat2, cdhr5b, cdhr5-rs, cdh15

Identifier: GO:0044331
Parent terms: is a cell-cell adhesion
